Gene list: BMAL1:CLOCK,NPAS2 Activates Circadian Gene Expression R-HSA-1368108
Species: Homo sapiens
Database: Enrichr library Reactome 2022
Set type: genes taking part in a curated pathway
Resource: https://reactome.org/download-data

Genes (27):
- NCOA1 (nuclear receptor coactivator 1)
- HSD17B4 (hydroxysteroid 17-beta dehydrogenase 4)
- PPARA (peroxisome proliferator activated receptor alpha)
- NCOA6 (nuclear receptor coactivator 6)
- KLF15 (KLF transcription factor 15)
- SMARCD3 (SWI/SNF related BAF chromatin remodeling complex subunit D3)
- SERPINE1 (serpin family E member 1)
- RXRA (retinoid X receptor alpha)
- BHLHE40 (basic helix-loop-helix family member e40)
- F7 (coagulation factor VII)
- NOCT (nocturnin)
- BMAL1 (basic helix-loop-helix ARNT like 1)
- BHLHE41 (basic helix-loop-helix family member e41)
- CREBBP (CREB binding lysine acetyltransferase)
- CARM1 (coactivator associated arginine methyltransferase 1)
- NAMPT (nicotinamide phosphoribosyltransferase)
- CHD9 (chromodomain helicase DNA binding protein 9)
- LIN9 (lin-9 DREAM MuvB core complex component)
- NPAS2 (neuronal PAS domain protein 2)
- MBD4 (methyl-CpG binding domain 4, DNA glycosylase)
- NLRP3 (NLR family pyrin domain containing 3)
- TBL1XR1 (TBL1X/Y related 1)
- NCOA2 (nuclear receptor coactivator 2)
- TBL1X (transducin beta like 1 X-linked)
- CLOCK (clock circadian regulator)
- BMAL2 (basic helix-loop-helix ARNT like 2)
- HELZ2 (helicase with zinc finger 2)
